Organism: Homo sapiens
Source: miEAA, GO Annotations indirect mature (part 2 of 2)

microRNAs, continued:
hsa-miR-144-5p, hsa-miR-3136-3p, hsa-miR-4477b, hsa-miR-125a-5p, hsa-miR-4764-5p, hsa-miR-2113, hsa-miR-1205, hsa-miR-346, hsa-miR-6734-3p, hsa-miR-4699-3p, hsa-miR-371b-5p, hsa-miR-6837-5p, hsa-miR-3605-5p, hsa-miR-3925-5p, hsa-miR-548t-3p, hsa-miR-548b-5p, hsa-miR-518f-3p, hsa-miR-3190-5p, hsa-miR-518d-5p, hsa-miR-6881-3p, hsa-miR-424-5p, hsa-miR-5681a, hsa-miR-3942-3p, hsa-miR-548o-5p, hsa-miR-4747-5p,
hsa-miR-6501-3p, hsa-miR-3171, hsa-miR-4685-5p, hsa-miR-1255b-5p, hsa-miR-19b-2-5p, hsa-miR-3606-5p, hsa-miR-4781-3p, hsa-miR-5581-5p, hsa-miR-4326, hsa-miR-6799-5p, hsa-miR-30c-1-3p, hsa-miR-539-5p, hsa-miR-605-5p, hsa-miR-6885-3p, hsa-miR-3666, hsa-miR-377-3p, hsa-miR-9500, hsa-miR-3680-3p, hsa-miR-5589-5p, hsa-miR-200c-5p, hsa-miR-484, hsa-miR-99b-5p, hsa-miR-3689a-3p, hsa-miR-548aw, hsa-miR-6722-5p,
hsa-miR-6511a-5p, hsa-miR-4521, hsa-miR-6732-5p, hsa-miR-8080, hsa-miR-9-3p, hsa-miR-1237-5p, hsa-miR-6089, hsa-miR-519a-3p, hsa-miR-6506-5p, hsa-miR-3180, hsa-miR-345-5p, hsa-miR-302c-3p, hsa-miR-6500-3p, hsa-miR-4680-5p, hsa-miR-6766-3p, hsa-miR-7112-5p, hsa-miR-6086, hsa-miR-3611, hsa-miR-4658, hsa-miR-4313, hsa-miR-323a-3p, hsa-miR-2392, hsa-miR-1203, hsa-miR-4665-5p, hsa-miR-4270,
hsa-miR-5047, hsa-miR-5588-5p, hsa-miR-4793-5p, hsa-miR-7159-3p, hsa-miR-4440, hsa-miR-548ao-3p, hsa-miR-6778-5p, hsa-miR-4651, hsa-miR-3941, hsa-miR-7109-5p, hsa-miR-5787, hsa-miR-4498, hsa-miR-652-3p, hsa-miR-5571-5p, hsa-miR-6743-5p, hsa-miR-518c-3p, hsa-miR-4522, hsa-miR-4797-5p, hsa-miR-4752, hsa-miR-567, hsa-miR-153-5p, hsa-miR-1261, hsa-miR-4731-3p, hsa-miR-889-3p, hsa-miR-155-5p,
hsa-miR-6877-3p, hsa-miR-184, hsa-miR-3156-5p, hsa-miR-3173-3p, hsa-miR-548am-3p, hsa-miR-132-5p, hsa-miR-6509-5p, hsa-miR-33a-5p, hsa-miR-3123, hsa-miR-3118, hsa-miR-6756-3p, hsa-miR-4786-5p, hsa-miR-6769a-5p, hsa-miR-3161, hsa-miR-302c-5p, hsa-miR-562, hsa-miR-6855-3p, hsa-miR-4720-5p, hsa-miR-6866-5p, hsa-miR-610, hsa-miR-4318, hsa-miR-183-5p, hsa-miR-4682, hsa-miR-4639-5p, hsa-miR-2467-5p,
hsa-miR-939-5p, hsa-miR-1912-3p, hsa-miR-1295b-3p, hsa-miR-509-3p, hsa-miR-544b, hsa-miR-3198, hsa-miR-1276, hsa-miR-2276-5p, hsa-miR-584-5p, hsa-miR-6880-5p, hsa-miR-1910-5p, hsa-miR-527, hsa-miR-518b, hsa-miR-6821-3p, hsa-miR-375-3p, hsa-miR-6805-5p, hsa-miR-6873-3p, hsa-miR-24-3p, hsa-miR-486-3p, hsa-miR-6841-5p, hsa-miR-99a-5p, hsa-miR-5094, hsa-miR-22-3p, hsa-miR-5197-3p, hsa-miR-6767-3p,
hsa-miR-6504-3p, hsa-miR-3689b-5p, hsa-miR-3168, hsa-miR-887-3p, hsa-miR-4797-3p, hsa-miR-1910-3p, hsa-miR-572, hsa-miR-548d-5p, hsa-miR-451a, hsa-miR-548b-3p, hsa-miR-6890-3p, hsa-miR-181a-2-3p, hsa-miR-23b-5p, hsa-miR-4633-5p, hsa-miR-211-3p, hsa-miR-3683, hsa-miR-1539, hsa-miR-16-2-3p, hsa-miR-145-5p, hsa-miR-487a-5p, hsa-miR-4779, hsa-miR-1273c, hsa-miR-4634, hsa-miR-5699-5p, hsa-miR-1284,
hsa-miR-4533, hsa-miR-3691-3p, hsa-miR-6513-3p, hsa-miR-657, hsa-miR-4474-3p, hsa-miR-326, hsa-miR-1178-3p, hsa-miR-4268, hsa-miR-95-5p, hsa-miR-342-5p, hsa-miR-4662a-5p, hsa-miR-514a-5p, hsa-miR-5003-3p, hsa-miR-604, hsa-miR-6845-3p, hsa-miR-4252, hsa-miR-6871-5p, hsa-miR-15b-3p, hsa-miR-1273h-5p, hsa-miR-3196, hsa-miR-6133, hsa-miR-6851-5p, hsa-miR-1179, hsa-miR-4709-3p, hsa-miR-4441,
hsa-miR-1228-3p, hsa-miR-548k, hsa-miR-3663-5p, hsa-miR-3620-5p, hsa-miR-6514-3p, hsa-miR-5585-3p, hsa-miR-1292-5p, hsa-miR-6784-5p, hsa-miR-6820-5p, hsa-miR-485-3p, hsa-miR-490-5p, hsa-miR-30a-5p, hsa-miR-5002-5p, hsa-miR-3183, hsa-miR-519b-5p, hsa-miR-4799-3p, hsa-miR-3940-3p, hsa-miR-624-5p, hsa-miR-548au-5p, hsa-miR-448, hsa-miR-548h-5p, hsa-miR-1288-5p, hsa-let-7a-5p, hsa-miR-320c, hsa-miR-18a-3p,
hsa-miR-876-3p, hsa-miR-4768-3p, hsa-miR-3681-5p, hsa-miR-141-5p, hsa-miR-1228-5p, hsa-miR-6869-5p, hsa-miR-370-5p, hsa-miR-663a, hsa-miR-8076, hsa-miR-6832-5p, hsa-miR-4255, hsa-miR-6736-3p, hsa-miR-449a, hsa-miR-3934-5p, hsa-miR-6814-3p, hsa-miR-4524b-5p, hsa-miR-888-3p, hsa-miR-582-5p, hsa-miR-4722-5p, hsa-miR-4667-3p, hsa-miR-146a-5p, hsa-miR-520b-3p, hsa-miR-6770-5p, hsa-miR-8054, hsa-miR-6731-3p,
hsa-miR-4758-5p, hsa-miR-606, hsa-miR-362-5p, hsa-miR-31-5p, hsa-miR-4287, hsa-miR-524-5p, hsa-miR-3119, hsa-miR-4799-5p, hsa-miR-495-3p, hsa-miR-7153-3p, hsa-miR-29a-3p, hsa-miR-1247-3p, hsa-miR-4462, hsa-miR-548ah-3p, hsa-miR-136-3p, hsa-miR-3145-5p, hsa-miR-6884-5p, hsa-miR-556-5p, hsa-miR-3667-5p, hsa-miR-6787-5p, hsa-miR-1252-5p, hsa-miR-4433a-3p, hsa-miR-5088-3p, hsa-miR-5003-5p, hsa-miR-653-5p,
hsa-miR-5590-3p, hsa-miR-7844-5p, hsa-miR-6871-3p, hsa-miR-3925-3p, hsa-miR-5195-3p, hsa-miR-4695-5p, hsa-miR-4494, hsa-miR-3074-3p, hsa-miR-34b-5p, hsa-miR-541-3p, hsa-miR-4428, hsa-miR-4733-3p, hsa-let-7d-5p, hsa-miR-520f-5p, hsa-miR-892c-3p, hsa-miR-136-5p, hsa-miR-3609, hsa-miR-192-5p, hsa-miR-6772-3p, hsa-miR-3120-3p, hsa-miR-3165, hsa-miR-520g-3p, hsa-miR-6499-5p, hsa-miR-4760-3p, hsa-miR-4309,
hsa-miR-4314, hsa-miR-3200-3p, hsa-miR-25-3p, hsa-miR-6811-3p, hsa-miR-141-3p, hsa-miR-522-3p, hsa-miR-450b-3p, hsa-miR-4724-5p, hsa-miR-6779-3p, hsa-miR-361-5p, hsa-miR-3178, hsa-miR-548ar-5p, hsa-miR-922, hsa-miR-767-5p, hsa-miR-3128, hsa-miR-1225-3p, hsa-miR-641, hsa-miR-3913-3p, hsa-miR-3613-5p, hsa-miR-6720-5p, hsa-miR-4298, hsa-miR-182-5p, hsa-miR-3622b-3p, hsa-miR-574-3p, hsa-miR-3148,
hsa-miR-4753-3p, hsa-miR-8059, hsa-miR-3977, hsa-miR-4426, hsa-miR-548ar-3p, hsa-miR-210-3p, hsa-miR-29c-3p, hsa-miR-218-1-3p, hsa-miR-301b-3p, hsa-miR-4446-5p, hsa-miR-3142, hsa-miR-548o-3p, hsa-miR-6848-3p, hsa-miR-4778-5p, hsa-miR-584-3p, hsa-miR-6735-3p, hsa-miR-1193, hsa-miR-3125, hsa-miR-370-3p, hsa-miR-6511a-3p, hsa-miR-1266-5p, hsa-miR-140-3p, hsa-miR-5695, hsa-miR-6876-5p, hsa-miR-585-5p,
hsa-miR-6853-5p, hsa-miR-6826-3p, hsa-miR-6829-3p, hsa-miR-151a-5p, hsa-miR-7113-5p, hsa-miR-1-3p, hsa-miR-6758-3p, hsa-miR-513b-3p, hsa-miR-3606-3p, hsa-miR-3140-3p, hsa-miR-3654, hsa-miR-520c-5p, hsa-miR-6128, hsa-miR-548as-5p, hsa-miR-3689c, hsa-miR-6124, hsa-miR-466, hsa-miR-7111-3p, hsa-miR-616-5p, hsa-miR-4723-3p, hsa-miR-7-5p, hsa-miR-4273, hsa-miR-573, hsa-miR-6849-3p, hsa-miR-27b-3p,
hsa-miR-548bb-5p, hsa-miR-3189-5p, hsa-miR-510-5p, hsa-miR-1299, hsa-miR-6770-3p, hsa-miR-3976, hsa-miR-494-3p, hsa-miR-5587-3p, hsa-miR-8088, hsa-miR-372-3p, hsa-miR-7705, hsa-miR-1233-5p, hsa-miR-23a-5p, hsa-miR-374b-5p, hsa-miR-4721, hsa-miR-376a-2-5p, hsa-miR-134-3p, hsa-miR-548c-3p, hsa-miR-521, hsa-miR-6795-3p, hsa-miR-7108-5p, hsa-miR-1250-3p, hsa-miR-1292-3p, hsa-miR-3117-3p, hsa-miR-4260,
hsa-miR-5705, hsa-miR-6731-5p, hsa-miR-146a-3p, hsa-miR-4652-3p, hsa-miR-1-5p, hsa-miR-3914, hsa-miR-221-3p, hsa-miR-6854-3p, hsa-miR-8055, hsa-miR-6788-5p, hsa-miR-128-2-5p, hsa-miR-204-5p, hsa-miR-6831-3p, hsa-miR-4689, hsa-miR-5100, hsa-miR-3176, hsa-miR-6847-3p, hsa-miR-6841-3p, hsa-miR-620, hsa-miR-337-5p, hsa-miR-34c-5p, hsa-miR-522-5p, hsa-miR-586, hsa-miR-4676-3p, hsa-miR-147a,
hsa-miR-4718, hsa-miR-6851-3p, hsa-miR-3616-3p, hsa-miR-5706, hsa-miR-6817-3p, hsa-miR-1272, hsa-miR-3686, hsa-miR-760, hsa-let-7a-2-3p, hsa-miR-3907, hsa-miR-431-3p, hsa-miR-921, hsa-miR-4661-3p, hsa-miR-4666a-5p, hsa-miR-548j-5p, hsa-miR-6513-5p, hsa-miR-4669, hsa-miR-8089, hsa-miR-548an, hsa-miR-5589-3p, hsa-miR-4701-5p, hsa-miR-619-3p, hsa-miR-100-3p, hsa-miR-147b-3p, hsa-miR-4290,
hsa-miR-504-5p, hsa-miR-4538, hsa-miR-133a-5p, hsa-miR-29b-2-5p, hsa-miR-2355-5p, hsa-miR-4695-3p, hsa-miR-766-5p, hsa-miR-520g-5p, hsa-miR-1257, hsa-miR-937-5p, hsa-miR-7846-3p, hsa-miR-8057, hsa-miR-324-5p, hsa-miR-6800-5p, hsa-miR-7110-3p, hsa-miR-4455, hsa-miR-10b-3p, hsa-miR-200c-3p, hsa-miR-577, hsa-miR-154-5p, hsa-miR-4790-3p, hsa-miR-193a-3p, hsa-miR-376a-3p, hsa-miR-571, hsa-miR-6827-5p,
hsa-miR-877-5p, hsa-miR-6735-5p, hsa-miR-4735-3p, hsa-miR-6715b-5p, hsa-miR-7152-5p, hsa-miR-411-3p, hsa-miR-4502, hsa-miR-6760-3p, hsa-miR-4637, hsa-miR-6511b-3p, hsa-miR-7150, hsa-miR-520d-3p, hsa-miR-5584-3p, hsa-miR-6890-5p, hsa-miR-6791-5p, hsa-miR-4310, hsa-miR-4482-3p, hsa-miR-6814-5p, hsa-miR-4696, hsa-miR-6870-3p, hsa-miR-4322, hsa-miR-3675-5p, hsa-miR-4664-5p, hsa-miR-31-3p, hsa-miR-3928-3p,
hsa-miR-6892-3p, hsa-miR-222-5p, hsa-miR-99b-3p, hsa-miR-618, hsa-miR-1224-5p, hsa-miR-5587-5p, hsa-miR-651-5p, hsa-miR-4445-5p, hsa-miR-665, hsa-miR-4656, hsa-miR-6821-5p, hsa-miR-550a-3p, hsa-miR-4711-3p, hsa-miR-4723-5p, hsa-miR-133b, hsa-miR-3150b-5p, hsa-miR-122b-3p, hsa-miR-1287-3p, hsa-miR-6797-5p, hsa-miR-130b-3p, hsa-miR-1471, hsa-miR-552-5p, hsa-miR-1293, hsa-miR-371a-3p, hsa-miR-599,
hsa-miR-4282, hsa-miR-6849-5p, hsa-miR-4516, hsa-miR-6765-5p, hsa-miR-5001-5p, hsa-miR-5680, hsa-miR-1270, hsa-miR-122-5p, hsa-miR-1303, hsa-miR-4677-5p, hsa-miR-1285-5p, hsa-miR-660-5p, hsa-miR-499a-5p, hsa-miR-940, hsa-miR-6747-5p, hsa-miR-4768-5p, hsa-miR-549a-3p, hsa-miR-212-5p, hsa-miR-6840-5p, hsa-miR-212-3p, hsa-miR-6510-5p, hsa-miR-526b-3p, hsa-miR-4253, hsa-miR-7110-5p, hsa-miR-4474-5p,
hsa-miR-302f, hsa-miR-6126, hsa-miR-548a-5p, hsa-miR-3190-3p, hsa-miR-6785-5p, hsa-miR-6794-3p, hsa-miR-5582-5p, hsa-miR-6765-3p, hsa-miR-3158-5p, hsa-miR-6780a-5p, hsa-miR-6879-3p, hsa-miR-185-3p, hsa-miR-127-5p, hsa-miR-4745-3p, hsa-miR-5087, hsa-miR-520h, hsa-miR-6865-5p, hsa-miR-19a-3p, hsa-miR-4517, hsa-miR-6755-5p, hsa-miR-509-5p, hsa-miR-199a-3p, hsa-miR-500a-5p, hsa-miR-3156-3p, hsa-miR-548ae-3p,
hsa-miR-4291, hsa-miR-3674, hsa-miR-4659a-3p, hsa-miR-137-3p, hsa-miR-509-3-5p, hsa-miR-513a-3p, hsa-miR-6744-5p, hsa-miR-653-3p, hsa-miR-496, hsa-miR-140-5p, hsa-miR-3186-3p, hsa-miR-3688-5p, hsa-miR-433-5p, hsa-miR-4757-3p, hsa-miR-3149, hsa-let-7a-3p, hsa-miR-5196-3p, hsa-miR-15a-3p, hsa-miR-3064-5p, hsa-miR-6802-3p, hsa-miR-561-3p, hsa-miR-769-3p, hsa-miR-4804-3p, hsa-miR-1184, hsa-miR-4668-3p,
hsa-miR-4524a-5p, hsa-miR-103b, hsa-miR-374b-3p, hsa-miR-3200-5p, hsa-miR-6834-5p, hsa-miR-130a-3p, hsa-miR-3140-5p, hsa-miR-2114-3p, hsa-miR-216b-3p, hsa-miR-4650-5p, hsa-miR-4477a, hsa-miR-6866-3p, hsa-miR-942-3p, hsa-miR-4777-3p, hsa-miR-425-5p, hsa-miR-4649-5p, hsa-miR-5007-3p, hsa-miR-4420, hsa-miR-3065-3p, hsa-miR-4433b-3p, hsa-miR-5186, hsa-miR-195-5p, hsa-miR-561-5p, hsa-miR-6754-3p, hsa-miR-362-3p,
hsa-miR-4745-5p, hsa-miR-505-3p, hsa-miR-8066, hsa-miR-4684-3p, hsa-miR-4500, hsa-miR-7156-5p, hsa-miR-16-5p, hsa-miR-365a-5p, hsa-miR-92a-3p, hsa-miR-3154, hsa-miR-4755-5p, hsa-miR-218-2-3p, hsa-miR-4671-3p, hsa-miR-4708-3p, hsa-miR-4794, hsa-miR-548as-3p, hsa-miR-8082, hsa-miR-6165, hsa-miR-6836-3p, hsa-miR-5189-3p, hsa-miR-329-5p, hsa-miR-944, hsa-miR-216a-5p, hsa-miR-378a-5p, hsa-miR-542-3p,
hsa-miR-6875-3p, hsa-miR-4760-5p, hsa-miR-4638-5p, hsa-miR-3616-5p, hsa-miR-7154-3p, hsa-miR-588, hsa-miR-548m, hsa-miR-6888-5p, hsa-miR-6508-3p, hsa-miR-7109-3p, hsa-miR-4692, hsa-miR-371a-5p, hsa-miR-198, hsa-miR-4803, hsa-miR-4438, hsa-miR-8052, hsa-miR-6758-5p, hsa-miR-4328, hsa-miR-6757-5p, hsa-miR-4468, hsa-miR-3150a-3p, hsa-miR-545-3p, hsa-let-7i-3p, hsa-miR-505-5p, hsa-miR-3155a,
hsa-miR-548ba, hsa-miR-3133, hsa-miR-4286, hsa-miR-6848-5p, hsa-miR-516a-3p, hsa-miR-802, hsa-miR-4473, hsa-miR-211-5p, hsa-miR-4741, hsa-miR-4530, hsa-miR-2116-5p, hsa-miR-363-5p, hsa-miR-4307, hsa-miR-6764-5p, hsa-miR-6129, hsa-miR-7160-5p, hsa-miR-6867-5p, hsa-miR-6844, hsa-miR-770-5p, hsa-miR-4717-5p, hsa-miR-3117-5p, hsa-let-7i-5p, hsa-miR-507, hsa-miR-208b-3p, hsa-miR-1233-3p,
hsa-miR-301b-5p, hsa-miR-5193, hsa-miR-367-3p, hsa-miR-6085, hsa-miR-301a-3p, hsa-miR-1236-3p, hsa-miR-8070, hsa-miR-3945, hsa-miR-4719, hsa-miR-4278, hsa-miR-4284, hsa-miR-580-3p, hsa-miR-3689f, hsa-miR-548a-3p, hsa-miR-20b-5p, hsa-miR-1976, hsa-miR-1277-5p, hsa-miR-197-5p, hsa-miR-124-5p, hsa-miR-1245b-5p, hsa-miR-30c-2-3p, hsa-miR-380-3p, hsa-miR-6855-5p, hsa-miR-188-5p, hsa-miR-4421,
hsa-miR-576-5p, hsa-miR-4778-3p, hsa-miR-4511, hsa-miR-4793-3p, hsa-miR-1238-5p, hsa-miR-6872-3p, hsa-miR-338-5p, hsa-miR-548av-5p, hsa-miR-3177-5p, hsa-miR-338-3p, hsa-miR-675-3p, hsa-miR-877-3p, hsa-miR-6852-5p, hsa-miR-6728-3p, hsa-miR-6783-5p, hsa-miR-3121-3p, hsa-miR-4725-5p, hsa-miR-3174, hsa-miR-181c-3p, hsa-miR-328-5p, hsa-miR-520f-3p, hsa-miR-764, hsa-miR-488-5p, hsa-miR-4710, hsa-miR-1294,
hsa-miR-4679, hsa-miR-6729-5p, hsa-miR-548ad-5p, hsa-miR-4769-3p, hsa-miR-6828-5p, hsa-miR-4463, hsa-miR-548ae-5p, hsa-miR-4526, hsa-miR-4796-5p, hsa-miR-3121-5p, hsa-miR-5010-5p, hsa-miR-6739-5p, hsa-miR-4708-5p, hsa-miR-4436b-5p, hsa-let-7d-3p, hsa-miR-3153, hsa-miR-126-3p, hsa-miR-4796-3p, hsa-miR-3682-3p, hsa-miR-4716-3p, hsa-miR-8086, hsa-miR-6823-5p, hsa-miR-3529-5p, hsa-miR-6787-3p, hsa-miR-5704,
hsa-miR-576-3p, hsa-miR-548ah-5p, hsa-miR-452-5p, hsa-miR-4782-3p, hsa-miR-518a-5p, hsa-miR-6766-5p, hsa-miR-483-5p, hsa-miR-3960, hsa-miR-668-3p, hsa-miR-369-3p, hsa-miR-1207-3p, hsa-miR-1227-5p, hsa-miR-3927-3p, hsa-miR-6779-5p, hsa-miR-4534, hsa-miR-4483, hsa-miR-4743-5p, hsa-miR-27a-3p, hsa-miR-548aj-5p, hsa-miR-6516-5p, hsa-miR-6884-3p, hsa-miR-3192-5p, hsa-miR-3615, hsa-miR-4766-5p, hsa-miR-569,
hsa-miR-34a-5p, hsa-miR-548at-3p, hsa-miR-2052, hsa-miR-6750-5p, hsa-miR-6132, hsa-miR-6878-5p, hsa-miR-6817-5p, hsa-miR-4308, hsa-miR-6887-5p, hsa-miR-1538, hsa-miR-454-3p, hsa-miR-4301, hsa-miR-4713-5p, hsa-miR-4315, hsa-miR-1305, hsa-miR-4761-5p, hsa-miR-548z, hsa-miR-4777-5p, hsa-miR-376c-3p, hsa-miR-636, hsa-miR-3147, hsa-miR-4537, hsa-miR-4293, hsa-let-7g-5p, hsa-miR-4697-5p,
hsa-miR-3622b-5p, hsa-miR-3920, hsa-miR-623, hsa-miR-320e, hsa-miR-195-3p, hsa-miR-548aa, hsa-miR-5089-5p, hsa-miR-3180-3p, hsa-miR-181d-3p, hsa-miR-490-3p, hsa-miR-4774-5p, hsa-miR-216b-5p, hsa-miR-150-5p, hsa-miR-190a-3p, hsa-miR-627-5p, hsa-miR-4480, hsa-miR-4712-3p, hsa-miR-4687-5p, hsa-miR-4743-3p, hsa-miR-4258, hsa-miR-4433b-5p, hsa-miR-6868-3p, hsa-miR-7977, hsa-miR-5583-5p, hsa-miR-609,
hsa-miR-4699-5p, hsa-miR-656-3p, hsa-miR-559, hsa-miR-4495, hsa-miR-600, hsa-miR-7114-5p, hsa-miR-4647, hsa-miR-4734, hsa-miR-8061, hsa-miR-518a-3p, hsa-miR-493-5p, hsa-miR-1251-3p, hsa-miR-6772-5p, hsa-miR-6733-3p, hsa-miR-4694-3p, hsa-miR-4482-5p, hsa-miR-30e-5p, hsa-miR-6873-5p, hsa-miR-6811-5p, hsa-miR-769-5p, hsa-miR-6781-3p, hsa-miR-640, hsa-miR-30b-3p, hsa-miR-92b-3p, hsa-miR-1323,
hsa-miR-3127-5p, hsa-miR-4662b, hsa-miR-4251, hsa-miR-6847-5p, hsa-miR-302a-5p, hsa-miR-4645-5p, hsa-miR-96-5p, hsa-miR-548ap-3p, hsa-miR-6780b-5p, hsa-miR-1226-3p, hsa-miR-495-5p, hsa-miR-1324, hsa-miR-4704-3p, hsa-miR-4697-3p, hsa-miR-4753-5p, hsa-miR-432-5p, hsa-miR-548g-5p, hsa-miR-361-3p, hsa-miR-6752-5p, hsa-miR-4747-3p, hsa-miR-5011-5p, hsa-miR-501-5p, hsa-miR-501-3p, hsa-miR-7-2-3p, hsa-miR-200b-5p,
hsa-miR-376c-5p, hsa-miR-200b-3p, hsa-miR-181b-3p, hsa-miR-519c-5p, hsa-miR-4715-3p, hsa-miR-153-3p, hsa-miR-6794-5p, hsa-miR-619-5p, hsa-miR-6834-3p, hsa-miR-1909-3p, hsa-miR-5093, hsa-miR-4488, hsa-miR-192-3p, hsa-miR-1304-3p, hsa-miR-4266, hsa-miR-3135b, hsa-miR-7159-5p, hsa-miR-17-3p, hsa-miR-6077, hsa-miR-3679-5p, hsa-miR-2115-3p, hsa-miR-6740-5p, hsa-miR-411-5p, hsa-miR-6502-3p, hsa-miR-548az-3p,
hsa-miR-4726-5p, hsa-miR-6130, hsa-miR-6719-3p, hsa-miR-363-3p, hsa-miR-4491, hsa-miR-6813-5p, hsa-miR-103a-3p, hsa-miR-4272, hsa-miR-6783-3p, hsa-miR-6074, hsa-miR-1256, hsa-miR-1227-3p, hsa-miR-646, hsa-miR-3927-5p, hsa-miR-590-5p, hsa-miR-5682, hsa-miR-4720-3p, hsa-miR-4653-3p, hsa-miR-1914-3p, hsa-miR-605-3p, hsa-miR-1260b, hsa-miR-6790-5p, hsa-miR-450a-2-3p, hsa-miR-4726-3p, hsa-miR-145-3p,
hsa-miR-3685, hsa-miR-10a-5p, hsa-miR-4749-5p, hsa-miR-6874-3p, hsa-miR-5009-3p, hsa-miR-6508-5p, hsa-miR-6743-3p, hsa-miR-4489, hsa-miR-6862-3p, hsa-miR-1260a, hsa-miR-1825, hsa-miR-661, hsa-miR-4716-5p, hsa-miR-7162-5p, hsa-miR-7161-5p, hsa-miR-6749-3p, hsa-miR-1296-3p, hsa-miR-758-5p, hsa-miR-548e-5p, hsa-miR-936, hsa-miR-758-3p, hsa-miR-216a-3p, hsa-miR-6895-3p, hsa-miR-5700, hsa-miR-4690-3p,
hsa-miR-5586-5p, hsa-miR-6716-3p, hsa-miR-6729-3p, hsa-miR-4688, hsa-miR-378a-3p, hsa-miR-205-3p, hsa-miR-186-3p, hsa-miR-6816-5p, hsa-miR-4773, hsa-miR-6859-5p, hsa-miR-8064, hsa-miR-660-3p, hsa-miR-223-5p, hsa-miR-3160-5p, hsa-miR-152-3p, hsa-miR-4294, hsa-miR-4724-3p, hsa-miR-3688-3p, hsa-miR-6864-3p, hsa-miR-4729, hsa-miR-873-5p, hsa-miR-7975, hsa-miR-3163, hsa-miR-4698, hsa-miR-1470,
hsa-miR-8087, hsa-miR-885-3p, hsa-miR-526b-5p, hsa-miR-409-3p, hsa-miR-1185-2-3p, hsa-miR-6826-5p, hsa-miR-4453, hsa-miR-4685-3p, hsa-miR-208b-5p, hsa-miR-3911, hsa-miR-1343-5p, hsa-miR-1197, hsa-miR-8485, hsa-miR-622, hsa-miR-617, hsa-miR-6815-3p, hsa-miR-3189-3p, hsa-miR-487a-3p, hsa-miR-892b, hsa-miR-223-3p, hsa-miR-6860, hsa-miR-578, hsa-miR-3662, hsa-miR-4683, hsa-miR-548f-3p,
hsa-miR-4467, hsa-miR-3619-3p, hsa-miR-28-5p, hsa-miR-613, hsa-miR-7852-3p, hsa-miR-4802-5p, hsa-miR-127-3p, hsa-miR-196a-3p

microRNA set: zinc ion binding (GO:0008270)
